# Great Island virus NS2

Organism: Homo sapiens
Source: Enrichr library Virus-Host PPI P-HIPSTer 2020
Set type: human proteins that interact, or are predicted to interact, with a virus or viral protein
Resource: http://phipster.org/

Genes (10):
ATM, BRCA1, CDK2, CSNK2A1, GRB2, RB1, RBL1, SRC, STAT1, STAT3
